GO term: positive regulation of cell migration
Species: Caenorhabditis elegans
Database: Gene Ontology annotations
Description: Any process that activates or increases the frequency, rate or extent of cell migration.
Identifier: GO:0030335
Synonyms: up regulation of cell migration; up-regulation of cell migration; upregulation of cell migration
Parent terms: is a regulation of cell migration; is a positive regulation of cell motility
Regulates: positively regulates cell migration
Child terms with annotated genes: positive regulation of endothelial cell migration (2); positive regulation of epithelial cell migration (1); positive regulation of distal tip cell migration (14); positive regulation of neuron migration (9)
Aspect: biological process
Evidence codes: IBA biological aspect of ancestor; IGI genetic interaction; IMP mutant phenotype

Genes annotated directly (3):
- cacn-1 (Splicing factor Cactin): involved in, IMP PMID:20188721
- mig-13 (Abnormal cell migration protein 13): involved in, IMP PMID:10412978
- unc-53 (Adapter protein unc-53;Calponin-homology (CH) domain-containing protein): involved in, IGI with sem-5 PMID:9073451

Genes annotated directly: involved in, IBA (4):
- mab-20 (Semaphorin-2A)
- pvf-1 (Platelet-derived growth factor (PDGF) family profile domain-containing protein)
- smp-1 (Sema domain-containing protein;Semaphorin-1A)
- smp-2 (Sema domain-containing protein)

Further genes annotated to more specific terms (24):
- egl-20 (Protein Wnt)
- ced-7 (ABC transporter ced-7;ABC transporter domain-containing protein)
- cwn-1 (Protein Wnt-1)
- plc-3 (1-phosphatidylinositol 4,5-bisphosphate phosphodiesterase gamma plc-3)
- akt-2 (Serine/threonine-protein kinase akt-2)
- ced-12 (Cell death abnormality protein 12)
- ced-2 (Cell death abnormality protein 2;SH3 domain-containing protein)
- akt-1 (Serine/threonine-protein kinase akt-1)
- cwn-2 (Protein Wnt-2)
- ced-1 (Cell death abnormality protein 1)
- bar-1 (Beta-catenin/armadillo-related protein 1)
- rig-6 (Contactin rig-6)
- mom-5 (Protein mom-5)
- hlh-2 (Helix-loop-helix protein hlh-2)
- ced-10 (Ras-related protein ced-10)
- hlh-12 (Helix-loop-helix protein hlh-12)
- ced-6 (Cell death protein 6)
- lin-18 (Inactive tyrosine-protein kinase RYK)
- lin-44 (Abnormal cell lineage protein 44)
- mig-1 (Frizzled-4)
- mom-2 (Protein mom-2)
- cfz-2 (Frizzled-2)
- gsk-3 (Glycogen synthase kinase-3)
- ina-1 (Integrin alpha ina-1)
